Electron transport
Homo sapiens, Human Protein Atlas

Genes (110):
- AIFM3 (AIF family member 3)
- C2orf69 (chromosome 2 open reading frame 69)
- C5orf63 (chromosome 5 open reading frame 63)
- COXFA4 (cytochrome c oxidase associated subunit FA4)
- CYB561 (cytochrome b561)
- CYB561A3 (cytochrome b561 family member A3)
- CYB561D1 (cytochrome b561 family member D1)
- CYB561D2 (cytochrome b561 family member D2)
- CYB5A (cytochrome b5 type A)
- CYB5B (cytochrome b5 type B)
- CYBA (cytochrome b-245 alpha chain)
- CYBB (cytochrome b-245 beta chain)
- CYBRD1 (cytochrome b reductase 1)
- CYC1 (cytochrome c1)
- CYCS (cytochrome c, somatic)
- DNAJC24 (DnaJ heat shock protein family (Hsp40) member C24)
- ENOX1 (ecto-NOX disulfide-thiol exchanger 1)
- ENOX2 (ecto-NOX disulfide-thiol exchanger 2)
- ERO1A (endoplasmic reticulum oxidoreductase 1 alpha)
- ERO1B (endoplasmic reticulum oxidoreductase 1 beta)
- ETFA (electron transfer flavoprotein subunit alpha)
- ETFB (electron transfer flavoprotein subunit beta)
- ETFDH (electron transfer flavoprotein dehydrogenase)
- FADS1 (fatty acid desaturase 1)
- FADS2 (fatty acid desaturase 2)
- FADS3 (fatty acid desaturase 3)
- FDX1 (ferredoxin 1)
- FDX2 (ferredoxin 2)
- FDXR (ferredoxin reductase)
- FOXRED1 (FAD dependent oxidoreductase domain containing 1)
- FRRS1 (ferric chelate reductase 1)
- GLRX (glutaredoxin)
- GLRX2 (glutaredoxin 2)
- HIGD1A (HIG1 hypoxia inducible domain family member 1A)
- HIGD2A (HIG1 hypoxia inducible domain family member 2A)
- MT-CO1 (mitochondrially encoded cytochrome c oxidase I)
- MT-CO2 (mitochondrially encoded cytochrome c oxidase II)
- MT-CYB (mitochondrially encoded cytochrome b)
- MT-ND1 (mitochondrially encoded NADH dehydrogenase 1)
- MT-ND2 (mitochondrially encoded NADH dehydrogenase 2)
- MT-ND3 (mitochondrially encoded NADH dehydrogenase 3)
- MT-ND4 (mitochondrially encoded NADH dehydrogenase 4)
- MT-ND4L (mitochondrially encoded NADH 4L dehydrogenase)
- MT-ND5 (mitochondrially encoded NADH dehydrogenase 5)
- MT-ND6 (mitochondrially encoded NADH dehydrogenase 6)
- NDUFA1 (NADH:ubiquinone oxidoreductase subunit A1)
- NDUFA10 (NADH:ubiquinone oxidoreductase subunit A10)
- NDUFA11 (NADH:ubiquinone oxidoreductase subunit A11)
- NDUFA12 (NADH:ubiquinone oxidoreductase subunit A12)
- NDUFA13 (NADH:ubiquinone oxidoreductase subunit A13)
- NDUFA2 (NADH:ubiquinone oxidoreductase subunit A2)
- NDUFA3 (NADH:ubiquinone oxidoreductase subunit A3)
- NDUFA5 (NADH:ubiquinone oxidoreductase subunit A5)
- NDUFA6 (NADH:ubiquinone oxidoreductase subunit A6)
- NDUFA7 (NADH:ubiquinone oxidoreductase subunit A7)
- NDUFA8 (NADH:ubiquinone oxidoreductase subunit A8)
- NDUFA9 (NADH:ubiquinone oxidoreductase subunit A9)
- NDUFAB1 (NADH:ubiquinone oxidoreductase subunit AB1)
- NDUFB1 (NADH:ubiquinone oxidoreductase subunit B1)
- NDUFB10 (NADH:ubiquinone oxidoreductase subunit B10)
- NDUFB11 (NADH:ubiquinone oxidoreductase subunit B11)
- NDUFB2 (NADH:ubiquinone oxidoreductase subunit B2)
- NDUFB3 (NADH:ubiquinone oxidoreductase subunit B3)
- NDUFB4 (NADH:ubiquinone oxidoreductase subunit B4)
- NDUFB5 (NADH:ubiquinone oxidoreductase subunit B5)
- NDUFB6 (NADH:ubiquinone oxidoreductase subunit B6)
- NDUFB7 (NADH:ubiquinone oxidoreductase subunit B7)
- NDUFB8 (NADH:ubiquinone oxidoreductase subunit B8)
- NDUFB9 (NADH:ubiquinone oxidoreductase subunit B9)
- NDUFC1 (NADH:ubiquinone oxidoreductase subunit C1)
- NDUFC2 (NADH:ubiquinone oxidoreductase subunit C2)
- NDUFC2-KCTD14 (NDUFC2-KCTD14 readthrough)
- NDUFS1 (NADH:ubiquinone oxidoreductase core subunit S1)
- NDUFS2 (NADH:ubiquinone oxidoreductase core subunit S2)
- NDUFS3 (NADH:ubiquinone oxidoreductase core subunit S3)
- NDUFS4 (NADH:ubiquinone oxidoreductase subunit S4)
- NDUFS5 (NADH:ubiquinone oxidoreductase subunit S5)
- NDUFS6 (NADH:ubiquinone oxidoreductase subunit S6)
- NDUFS7 (NADH:ubiquinone oxidoreductase core subunit S7)
- NDUFS8 (NADH:ubiquinone oxidoreductase core subunit S8)
- NDUFV1 (NADH:ubiquinone oxidoreductase core subunit V1)
- NDUFV2 (NADH:ubiquinone oxidoreductase core subunit V2)
- NDUFV3 (NADH:ubiquinone oxidoreductase subunit V3)
- NOX1 (NADPH oxidase 1)
- NOX5 (NADPH oxidase 5)
- SDHA (succinate dehydrogenase complex flavoprotein subunit A)
- SDHB (succinate dehydrogenase complex iron sulfur subunit B)
- SDHC (succinate dehydrogenase complex subunit C)
- SDHD (succinate dehydrogenase complex subunit D)
- SPESP1-NOX5 (SPESP1-NOX5 readthrough)
- STEAP2 (STEAP2 metalloreductase)
- STEAP4 (STEAP4 metalloreductase)
- TMX1 (thioredoxin related transmembrane protein 1)
- TMX4 (thioredoxin related transmembrane protein 4)
- TTC19 (tetratricopeptide repeat domain 19)
- TXN (thioredoxin)
- TXN2 (thioredoxin 2)
- TXNL1 (thioredoxin like 1)
- TXNRD1 (thioredoxin reductase 1)
- TXNRD3 (thioredoxin reductase 3)
- UQCC4 (ubiquinol-cytochrome c reductase complex assembly factor 4)
- UQCR10 (ubiquinol-cytochrome c reductase, complex III subunit X)
- UQCR11 (ubiquinol-cytochrome c reductase, complex III subunit XI)
- UQCRB (ubiquinol-cytochrome c reductase binding protein)
- UQCRC1 (ubiquinol-cytochrome c reductase core protein 1)
- UQCRC2 (ubiquinol-cytochrome c reductase core protein 2)
- UQCRFS1 (ubiquinol-cytochrome c reductase, Rieske iron-sulfur polypeptide 1)
- UQCRH (ubiquinol-cytochrome c reductase hinge protein)
- UQCRHL (ubiquinol-cytochrome c reductase hinge protein like)
- UQCRQ (ubiquinol-cytochrome c reductase complex III subunit VII)
